Gene list: cytosolic part (GO:0044445)
Species: Caenorhabditis elegans
Database: WormEnrichr library Coexpression Predicted GO Cellular Component 2018
Set type: genes predicted for the term from their co-expression with genes already linked to it

Genes (130):
abcf-3 atad-3 bcat-1 bckd-1B C53H9.2 cct-3 cct-6 cct-7 copb-1 cox-15 cyc-2.1 cyn-1 cyn-3 daf-31 dap-3 dars-1 ddl-3 drr-2 ech-5 ech-7 eif-3.H erfa-1 etfb-1 F46B6.6 fars-1
gfm-1 hsp-1 ife-1 ivd-1 K02D10.1 kat-1 lon-1 mars-1 mdh-1 mppb-1 mrpl-22 mrpl-38 mrpl-46 mrps-12 mrps-15 mrps-18B mtrf-1L mtss-1 ndab-1 ndua-7 nduf-6 nduv-2 nsun-2 nuo-5 pas-7
pdhb-1 pph-5 prel-3 pyp-1 R119.3 R31.2 rack-1 rpl-10a rpl-10L rpl-11.1 rpl-13 rpl-13A rpl-14 rpl-15 rpl-17 rpl-18 rpl-19 rpl-21 rpl-22 rpl-23 rpl-23A.1 rpl-23A.2 rpl-24 rpl-26 rpl-27
rpl-27A rpl-28 rpl-29 rpl-3 rpl-30 rpl-31 rpl-32 rpl-34 rpl-35 rpl-36 rpl-36A rpl-38 rpl-4 rpl-5 rpl-6 rpl-7 rpl-7A rpl-8 rpl-9 rplp-0 rps-10 rps-11 rps-13 rps-14 rps-15
rps-15A rps-16 rps-18 rps-19 rps-2 rps-20 rps-23 rps-26 rps-27 rps-27A rps-3 rps-3A rps-4 rps-5 rps-7 rps-8 rps-9 rpsa-1 rpt-6 sqv-4 taco-1 tba-4 timm-23 tpi-1 tsn-1
tufm-1 ubq-2 vig-1 Y37E3.17 Y53G8AR.8
